Organism: Homo sapiens
Source: Enrichr library Reactome 2022
Set type: genes taking part in a curated pathway
Resource: https://reactome.org/download-data

Genes (35):
RPS27A, SPPL2A, OTULIN, RIPK1, CYLD, TRAF1, MADD, CLIP3, RBCK1, TNFAIP3, TRADD, XIAP, TANK, UBC, OTUD7B, UBA52, FADD, IKBKG, USP4, SPPL2B, UBB, BIRC3, RNF31, CASP8, TAX1BP1,
USP25, IKBKB, CFLAR, CHUK, TNF, USP2, SHARPIN, RACK1, TNFRSF1A, BIRC2

Gene list: Regulation Of TNFR1 Signaling R-HSA-5357905
